Organism: Homo sapiens
Source: Enrichr library Rummagene signatures
Set type: gene sets mined from supplementary tables of open-access papers
Resource: https://rummagene.com/

Labelled down (1827):
ABI1, STAG2, PPP1R12B, CHIT1, XPR1, AFF1, DYNC1H1, CLCN5, DEPDC1, E2F5, PLXNC1, STK36, DAPL1, PPP2R5D, LAT2, SUSD4, RABGEF1, PIK3IP1, ARNT, SKA3, GIGYF2, AMT, KIR3DL3, SECISBP2L, MCM3AP,
PRKCH, ZNF148, OR11H6, BIRC6, EFTUD2, SLC24A4, SMCHD1, PPP2R5A, VPS26B, WSB2, USP47, USP40, LYSMD2, SLMAP, PNPLA6, OR2L5, CEP162, CCL25, BCAS2, USP39, PPP6R3, H2AC8, RASL11B, FANCI, CRACR2A,
ARHGAP4, PANK1, GANAB, STPG1, ARHGEF7, KIR3DP1, RAP1GDS1, CHEK1, DHCR7, ARID1A, SPRY2, HGS, SULT1A1, HNRNPA2B1, OSBPL9, SPC24, FBH1, CBX4, GPR150, AKAP8, PLEC, TRIM27, SEMA4F, SCUBE1, TSPAN14,
NADK, CAPN15, ANKRD28, PPP1R3C, PHKA2, ZNF655, TFPI, CALD1, SPAG1, OR52K2, ARHGAP5, ZEB2, KCTD3, CFL2, URGCP, MARK2, EDRF1, CELF1, DNAJC13, OR10G4, TUBA1C, ZC3HAV1, GON4L, EIF5AL1, HK2,
ERCC6, MUC1, TXNDC15, HPS1, EPX, RNF224, SLK, RND3, FMR1, WWP1, THOC2, CCDC106, TCP11L1, STXBP5, NAPB, MTR, MSL1, SSH1, AMMECR1, FLNB, LONRF3, GFUS, GPN1, GOLGA1, SYT11,
AMELY, CETN2, KIF13A, WTAP, EIF2S3, SPINK13, XRCC1, VAX2, IKZF4, TAS2R20, PCDHB12, DCAF6, TMEM250, PLK4, ZC4H2, GALNT7, CDKN1C, PAQR5, ABR, HERC1, PEAK1, UGCG, OSMR, B3GALT1, RELT,
CHST6, TMEM80, SWAP70, CAMK2B, KCNF1, STEAP1B, DTNA, RALGPS1, AHSP, ATP6V0D2, RBFOX1, ST3GAL5, GPR84, TEX22, SLC22A8, FGF21, CHMP7, OPLAH, PPM1A, DTHD1, SRSF9, SH3PXD2B, ANXA6, PLXNB2, STRN,
MROH6, NEK6, ATG16L1, BRCA1, LCE1E, SEC22B, PRDM1, GNAT1, B3GNT8, STXBP3, NUPR1, CSNK2A3, CTAGE9, ARHGAP24, LRRTM3, PI4KB, ANXA2P2, TSEN34, SKA1, LILRA1, TTC13, ANP32E, UGDH, WDR11, SGK1,
CSHL1, LCLAT1, PROCA1, TMPRSS13, ATP11B, CEP85L, ALKBH8, ALDH1A1, SMOC2, SERINC1, MMP9, MET, MED1, TXNDC8, DGCR2, CHST5, ROCK1, TUBB2A, DIS3L, AP1G1, EML1, RUFY4, SPATA7, LAPTM4A, C3AR1,
PTPRF, NAGK, IKBKG, KDM3A, SACK1D, KIR2DL2, GLB1, MSLN, C8orf44-SGK3, SLC22A15, OR5H2, DNM3, OSBPL3, NSD2, OR5H1, RBBP4, CRLF3, RAB12, CDK16, LYSMD3, MORF4L1, NCAPH2, SMIM12, ANKRD2, CMKLR1,
CCL7, TAS2R31, AP1S2, KDM5D, RTTN, SH2D1A, ATG10, SLC44A3, LAMA4, SLC1A4, THRB, MMP27, ALKBH1, KIR2DL4, MIX23, LRSAM1, ASPH, PRC1, KRTAP2-1, FLNA, TMEM101, NAXD, IKBIP, PHF19, FGF14,
HABP4, YWHAZ, PAG1, TBC1D9B, MMD, STARD4, LYZ, LARP4B, QRICH2, SLC9A8, DNAJB6, MAPRE2, SORCS3, MAP3K2, VCAN, ZFYVE9, IFNL3, NCALD, CTDSPL2, SDS, WFIKKN1, ZBTB10, NFKBIZ, GBE1, NBR1,
LILRB2, OXSR1, EFHC2, RHOC, ZNF185, FBXO44, KCNK16, RAI14, BTBD7, AMPD3, TAS2R4, SLC35G6, DYNLT3, PKLR, UBE3A, INTS3, H2AC4, NHERF4, TMEM79, ACVR1B, NCOA3, ACSS2, JARID2, ARHGEF11, TC2N,
KLF7, XDH, KANK1, CABYR, CDKN2D, DROSHA, SLC9A9, TTLL5, TAB3, MAGED1, POMK, PPP3CA, IRF2, MICAL1, BHLHE41, CFHR3, LRCH1, STRBP, GTF2H2C, CHD4, SYNE2, BTAF1, AOPEP, NOMO3, NEK4,
HNRNPH1, NEK11, DHRS9, PTPN22, FBLN5, KCP, EDC4, FAM81A, SACK1H, CSNK2A1, CEMIP2, NECTIN1, LEPROT, GH1, FBXL2, GRAMD1C, NET1, MBLAC1, APBB2, TBX21, GDI1, UTRN, GREM1, SGK3, TRPC7,
CTDSPL, AICDA, RNF13, TACC1, PDLIM2, TAOK3, RCBTB2, CLCNKA, ZNF438, ASH1L, IFNL2, EXT2, MARF1, ANAPC7, SYDE2, OR2L3, TUT7, RUNDC1, ACHE, TPM2, COL25A1, SNCA, UNC13B, USP5, PRRC2B,
DNAL1, KIFC3, IFT43, PCNX4, ZSCAN26, MTCP1, TLR4, NEDD4L, CES4A, PCK1, YJU2B, A1CF, RRM2, TFAP2C, SEZ6L, TCTN2, SMAD3, RAB4B, GINS1, CTAGE4, KLF11, GIT2, CXCL12, RAD51, NPM1,
DLX3, NCOA4, PDE4DIP, TEX13B, PRRG1, RACGAP1, PTGR1, KCNQ5, HTRA3, CHRNA10, TPTEP2-CSNK1E, KPNB1, TESK2, LRRC25, PJA2, SLC18B1, DEPTOR, PSEN1, GPR17, TUBB4B, ARCN1, ASCL1, SYT3, RANBP10, RALB,
ZNF454, ANKRD34A, RPTN, MTAP, UBA6, MTHFS, LIG4, LHX6, EPB41, IARS1, TULP4, KNSTRN, SPATA19, FYB1, RLF, EMC1, PNPLA1, RADX, DDX46, RGS18, IFT46, TRIP11, WIPF3, ZPR1, CXCL1,
ANKS1B, CLSPN, RALA, DMXL2, KIR2DS4, FRMD4B, PYGM, LSP1, RAPGEFL1, HBS1L, DHCR24, CRACDL, CCL2, DISC1, TRMT2B, FAM199X, IL13, INTS4, ZFHX3, ATG7, KIR2DS5, UPK3BL1, BNIP1, ZSCAN20, ADAMTS17,
EIF4G3, KIZ, NLRP1, NPHP3, GTF2H2C_2, ABCB1, NWD2, ITGAL, DSTN, NKTR, CADPS, FAM76A, SANBR, LILRA6, CASP9, PAFAH1B2, EP300, BTBD10, CDKN2A, TCF4, LRIG3, RIC3, DCBLD2, C5AR1, SLC66A3,
SHBG, MPP1, NRP2, NPL, ZNF408, ZSCAN30, RPUSD2, KCNK5, SCAPER, PLEKHF1, ASPDH, ZNF451, CHSY1, CD164, LDLRAP1, PFKM, RTN4, INPP5E, SYT10, OGT, EMD, TDRKH, CHI3L1, ACTG1, FCHO2,
DYNC1I1, COQ6, ASCC2, ILRUN, TESC, EEIG2, HEATR1, LILRB1, TPD52L2, OPA3, UBE2C, MGAT4B, BCLAF1, ZMYND11, CDC5L, OR5H8, NFE2L2, ADGRE5, MEPE, LEPR, MATN4, CPLANE1, ELF2, OXR1, TCEAL9,
EXOC6B, SAFB2, SAMTOR, FCRLA, RPS6KA1, POM121B, KBTBD4, WASF1, PPP1R14C, LTA4H, FAM221A, WDR6, SPACA5, MAPT, SLC26A6, IGSF11, HFE, SLC35G4, MED23, SKP2, HERC3, UBAP1, SLC71A1, OR1L6, CCDC107,
SMARCC1, ZFP28, HPGDS, B4GALNT2, RELB, ADAM28, EPAS1, ERP29, PDE1C, GSTA5, CTAGE15, ME2, EFR3A, GTF2I, PMEPA1, PBRM1, SERPINB8, CLNK, OGDH, SHANK1, PCDHB11, GANC, GLCE, B4GALT6, LRRC58,
PDGFRA, ASTL, IPO8, ABL2, SLC22A3, LUZP1, EIF4G1, REST, PNMA3, TCL1B, SLC25A24, BIRC5, CES5A, SLIT3, MAGED2, NLRP3, NOP2, NF1, RAPGEF6, RASL10B, COPG2, LILRA2, CHIC2, PPP1R21, LIPA,
CHRND, ABTB2, GTPBP2, TMEM59, DDX3X, TNS2, OR10G9, ARHGEF37, FAM135A, CASP8, CLDN1, NOMO2, KIF1B, TNFSF8, TLR6, TUBB4A, SHTN1, MYLK4, CENPI, POR, KLHL5, PRXL2A, IPCEF1, PPP1R17, AVP,
CD84, INPP4A, PPP1R3F, ISYNA1, COQ10B, HK1, MOB3C, TPX2, HNRNPL, SOAT1, VPS16, SKP1, PIP4K2C, TGFBRAP1, VGLL4, FCMR, PCLAF, SRF, KRTAP2-4, KLHDC4, MFHAS1, FAM120A, SLC38A2, SESN1, KLF3,
CYTIP, MORN1, TAS2R43, CDK4, CXCL6, SLC16A6, PARP2, ZNF768, GTF2IRD1, CCM2, DENND4C, NPRL3, TM6SF2, GEMIN2, VNN1, DDX60, MATR3, KLHL41, LIX1L, LDLRAD4, BRMS1L, TAS2R36, LCP1, CEL, TBCC,
OR2L8, RAPH1, USP45, UBXN7, PTPN1, CD244, NADK2, SNX9, FAM114A1, FSCN1, ABCB9, BCL2A1, BFAR, KIF3B, ARHGAP22, WSB1, PLD1, DNAJB4, ARL13B, NREP, FGF8, TMEM131L, COX7B2, KDM5B, PTPN14,
GSTA2, ACTL6B, IQGAP1, LRRC37A2, BCAT2, SULT1A3, MAP2, TP53, TRIM17, LRRC37A, FNBP1, TNFRSF25, TRIM52, ABCB10, ADORA2B, RBBP5, FMNL3, FBXL5, SCAMP4, ARRDC2, SCN4A, AQP12A, STARD3NL, AHI1, TPM3,
KRTAP2-3, TNFSF14, STARD13, ITPR1, GNAS, EIF2AK4, CCDC88A, TNK2, SIM1, VMO1, CUX1, CSH2, RAD51AP1, ADNP2, NAA16, CD14, WDR47, EPB41L1, KLK15, CLK3, HTR1A, CHRFAM7A, GPR61, KCNRG, PGM2L1,
CTH, KIR2DS1, GH2, RNF217, CTTN, IFT81, TMEM47, DCAF11, SLC25A27, UBE2Q2, PPM1N, SPEF1, RHBDF1, RNF187, FAM117B, MCC, LDB3, RPRD1A, TBC1D9, MLLT3, ZBTB16, HTR4, PXDC1, CYBB, GSTA3,
CNTLN, SYNJ1, CLOCK, SERP2, PJA1, KLHL13, RAD17, SGMS2, PLEKHB2, RAB7A, BCL11A, GTF2H2, WDR17, MACROH2A1, RABIF, CDC27, SLAMF9, TBC1D2, SPEF2, PTK2, SUPT5H, AP5S1, GPN3, SIPA1L2, CROT,
RHD, HTRA4, RIOX1, IL1R2, SLC30A2, GSDME, GEN1, SNTB1, MED24, CA7, KIR2DS2, HDLBP, AZI2, NAT1, PIGA, TYMS, MMP21, DOK4, DUSP14, BICDL1, ZNF382, PANX2, BAIAP2, KIR3DL2, LANCL2,
ANKRD65, PGM5, ZNF25, OR5H15, WASHC2A, TRA2B, NOMO1, STAU2, HSD3B1, RIPOR1, NUP58, ENTPD1, HBB, SP100, ADCY6, PLS3, CAMK2G, UBAP2, C5, RRBP1, AHSG, ACSL4, NCAPG2, SNX11, CFAP44,
GRM6, ZNF334, RMI1, CEACAM21, TRIM7, PAPOLG, BTBD2, ASXL1, ETFB, FBXL13, ANKIB1, MCF2, GPR21, CAMKK1, PELI1, CPEB4, DNAAF9, STAM, CSNK1E, KAT7, MAP2K3, CELA2B, WDR37, MERTK, CDK6,
FERMT2, ZNF326, SBNO1, PTPN6, LRMDA, COL6A1, NUP205, CELA2A, GAMT, INVS, TNIP2, TNFAIP2, KIR3DS1, P2RX7, MIER1, PGS1, ZNF865, CATSPERT, COPG1, TAS2R19, DCTN1, PTPRC, ZNF773, NPR2, PROSER1,
CSNK1A1, ZNF281, ZNF592, LILRB5, RUFY1, CSH1, SEC31A, FOXN2, CNTN5, COLEC11, ZNF541, CPEB2, FHL1, TFRC, TBL1Y, OCLN, HSD3B2, ID1, WASHC2C, ATP7A, TMPO, RALGPS2, GK2, DNAAF8, LAIR2,
HIVEP1, PSMD13, TM9SF3, TNN, ZFX, IFFO1, FNIP1, TAS2R46, CDH23, TAS2R30, YPEL2, TRPV4, OXCT2, IPO9, RUNX1, YWHAB, ECEL1, AQP12B, DEPDC7, BARD1, KLF6, ARMC9, MYO5A, ME1, LCE1B,
ABCC1, VWA1, AKR1C3, RILPL1, RBP1, LCE1C, KCNMB4, IL6R, ITGB1, ADAMTS5, RDM1, SCN5A, POLR2A, AMACR, COLGALT1, APAF1, ANXA2, GJA8, SLC17A4, ARRDC3, B3GNT2, UVSSA, GKAP1, SULT1A4, MYLK,
RUFY2, MCAM, TBC1D8B, PDE9A, WASHC4, JMJD1C, MRO, CSNK1G3, CEP152, MEF2A, NR0B1, LACC1, SMC5, MED4, PTGES3L, TNPO1, CEP89, VGLL2, GPNMB, BCOR, PPM1H, PTPN12, LMLN, GCLC, PIM1,
KCTD7, MYH9, ERCC5, SFXN3, MMP8, GIMAP6, TTC5, GRIK1, NCS1, CTAGE6, OR10G8, RAB21, NOTCH2, TP53INP1, ASAH1, SLC41A3, ATP13A5, DENND5B, INSIG1, ZBTB39, RNF216, PRKACB, TYW1B, ITGA1, CHST15,
CNNM3, SLC16A1, USP46, ARHGEF9, OR6B2, PAPPA2, COLEC10, ZNF670, MED17, ERVFRD-1, HMMR, MYO1B, MTA2, SHOX2, PLEKHG1, ENTPD5, BTLA, DPP3, AARS1, NTNG1, LRRC37A3, SLC28A3, CMBL, FUCA1, KIR3DL1,
SH2D3C, CTAG1B, HNMT, TMEM168, IFNL1, SEMA6C, CLIP1, CARNS1, MYO1C, CDC42EP5, CCNA1, TAS2R50, ACTRT3, N4BP2, DUSP6, SQLE, SLC16A7, SLC16A10, PRSS23, PDGFB, EIF2S3B, VAMP3, ZC3H11B, TPST1, TET2,
TNIK, MAX, KCTD20, GPR176, UHMK1, POLE2, LILRA3, TXNIP, VAMP7, PSME4, CDKN3, CDC45, PRMT5, MGAT4A, ZNF467, INSM1, POLA1, POU2F1, ZDHHC20, PKN2, ANO5, SND1, TMEM203, BCAT1, IKZF1,
SCOC, PLA2G2E, PAK5, TGFBR2, COPS7B, UBP1, F8, NECAB3, SMS, PLEK, CHM, NTF3, NCAPG, CLCN3, CLK4, FES, IRAK1, GSG1, MARCHF6, RPS6KC1, WFDC12, RASA2, MYO1E, PGBD1, HS3ST1,
LRRC17, DENND4A, RTF1, ELN, ZC3H11A, TNNT3, KIR2DS3, GRHL2, PDCD11, ZFYVE16, SLC8B1, SMURF2, FBXO38, SFR1, CLK1, BSDC1, SYT1, CPA6, CYP26B1, MVP, BAG5, SLC4A10, ATR, TAS2R33, PLEKHA1,
POLI, HSFY1, KATNAL1, BBS5, CRCP, POLH, PLCG1, NVL, CPT1C, WLS, SLC9A6, TASL, MACF1, MMGT1, NELFE, CYFIP1, CACHD1, CLEC4C, MINDY2, RNF135, LYN, ZFYVE27, RNF168, MIA2, PHKA1,
LIMS2, MTERF1, INPP5F, NCAM1, PTPN2, ATP13A2, NDEL1, RALGDS, PCSK6, COL6A3, ST8SIA4, EYA4, FAM161A, TCF7L1, TMEM44, TMPRSS12, CXCL5, SLC16A3, GP2, UTP14C, RNF128, POM121, CUL2, PPBP, KHSRP,
SLC4A8, RASGEF1B, SCARB2, ZNF124, GOLM2, VEGFA, AGL, KCNH7, THRA, RANBP17, SLC44A1, LPAR6, ATP13A3, CD2AP, ITGB1BP1, SH3RF1, RDX, SCAF4, SLC27A4, P2RY2, ASB7, RAB5B, ACY1, SIX6, KCNH1,
IQGAP3, SLCO2B1, CLCN7, POGZ, ZIC4, OLFM1, MXI1, HTT, ST3GAL3, FAM234A, CCDC180, RPS6KA2, YY1AP1, DOCK2, PI4KA, ZNF449, AKR1C2, SLC40A1, CCDC43, TYW1, AP2B1, SCYL2, NDRG1, ZDHHC7, TAC4,
SUN1, FLI1, SMARCAL1, G2E3, SMYD5, CXCL3, EVC2, GNE, MLPH, AHNAK, MINDY1, SCMH1, PDZD7, SOS2, HELLS, CFHR4, IGF1R, CD99L2, CCNT2, SMPX, POMT1, TCF24, SH3TC1, SEMA3B, EIF4ENIF1,
TLK1, MSR1, PDK4, FSD1L, LFNG, SYTL5, PAX7, CSGALNACT2, MORN3, SPRR3, PPP1R16B, CEP85, PTPN3, SLC12A6, SHC1, MLLT10, CLCNKB, GP5, AIF1L, ZNF22, BAIAP2L1, SLC25A34, DNAJB5, SRPRA, HEBP1,
GCFC2, ACTA1, SEC24C, CD72, TBC1D5, CD163, DCTN6, RASSF5, SPIN1, TADA2B, CTDP1, NRDE2, CRYBA4, GPR34, MYO7A, PINK1, FRS2, PIK3CB, PSMA8, EFHC1, ZNF136, ACBD4, EIF5A, KBTBD8, ZFP1,
FBXL3, RIMS1, AVIL, ITGA6, LIMD1, KIR2DL5B, SKIL, AACS, QKI, HMGCR, CRK, RETREG1, SH3BP5, SPATA6, HECTD1, TMEM170B, CDK14, ATP2A3, OR10W1, YWHAG, CXCL2, USP51, ZNF880, RGS9BP, MCTP1,
EOGT, GDF15, EFCAB6, CRYBB1, CASD1, KIR2DL5A, PPP1R9A, GPD2, EAF1, GNG12, HPSE, AKR1C1, HPGD, AGPS, KCNN3, FNBP1L, XPO5, JAKMIP1, EDNRB, NIPA1, ZBTB7C, HSF2, DLGAP5, TGFBR1, VPS13C,
MSMO1, ADD1, PMS2, PDE8A, VAV2, NFYC, GMEB1, MTMR12, SIRPD, GFOD2, ZNRF3, ADAM10, HTRA1, SMG5, PHC2, TAS2R45, ANLN, PRDM8, ERBIN, UTP14A, MYBPH, KIR2DL3, ADAP2, CDK11A, CHRAC1,
FLCN, PRAF2, IGSF1, SETSIP, EZH1, MTX3, ZNF419, CLEC5A, TRIM39, OTOR, TPM1, ANKK1, FNIP2, HSFY2, SPOPL, TRAPPC9, PIK3C2A, HPS4, SLC35G3, AMELX, PCSK7, ACTB, HBD, SCIN, ABI3,
PDE8B, POC1B, HTR7, SET, ACADM, KRTAP2-2, MSL2, ATRX, CTAGE1, CCDC71, LHFPL2, ANKDD1A, NFYA, CDK19, NEDD9, ARHGEF18, PUS7L, HERC2, UBR2, FN3KRP, NLN, THAP12, LILRA4, PTGER3, NACC2,
HLTF, TAF8, RHPN1, TMEM87A, SIRT2, FBXL20, GMIP, GSPT1, CHRNA7, FAM216B, FLOT2, MINDY3, NUDT17, IVD, CHD3, MLX, FBXW2, FGF3, STX2, PDPR, DYRK1B, ERICH3, CHD9, ADGRG6, FZD10,
STK38L, EMP2, GCNT2, MTF1, CDYL2, YTHDF3, GSN, PAPSS1, MYO1F, ST6GAL1, CDSN, DYRK3, ZZZ3, OR2L2, TNFRSF1B, PALM2AKAP2, TFCP2, SNX19, ADAMDEC1, TCF7L2, EMP1, GPSM1, MIDN, CRHBP, CCDC59,
HMGB3, UPK3A, TXNRD2, DCTN4, DPP10, CENPT, HIRIP3, FBP1, RHCE, CCDC157, R3HCC1L, RECK, LGMN, GASK1B, OR52K1, CTAGE8, ZBTB12, CHFR, AFAP1, POM121C, ATXN2L, XKR8, LANCL3, SULT1A2, IFT88,
DYNLT2B, CAMKK2, NCEH1, SAXO2, LRRC37B, MTUS1, CYP51A1, NEMP1, GIMAP1, PHF21A, ATP8B4, ANKRD63, BICD2, PVR, PROM1, TMEM171, LZTS3, BROX, LXN, KCNJ11, PGBD2, PWWP2B, CDK1, GNPTAB, MTHFD2L,
ADGRE2, NRK, LAIR1, AGAP1, SAP130, FAM3A, PDPN, LDHD, KLF10, HGF, CASP8AP2, CTAG1A, EDA, TAOK2, POLR2D, EFCAB3, SPATS2, ZKSCAN2, NCKAP1, UBALD2, TERF2, CTNND1, NR3C1, KIF23, TXNRD1,
SLC22A5, WDFY4, TRIM68, SLAMF6, ADAMTS3, STRN3, AREL1, NOG, GLUL, TNFRSF11B, PARVG, DIAPH1, KIAA0319, TESMIN, PDZD8, FCGR3B, TMEM154, LCORL, SGO1, NCOA1, MADD, CDKN2B, TMEM74, QTRT2, CDA,
IL18, CHST10, AKR1C4, BTBD3, DFFB, FBXO31, GALNT11, NUMB, DENND3, SMO, PAQR6, EXOC5, ZBTB11, LRIF1, MITF, NKIRAS2, FGFR3, STEAP1, TRAM2, RPRD1B, SEMA7A, PRRC2C, CACNG5, KIR2DP1, KCNIP2,
PLEKHO1, ZMYM4, PPHLN1, SCARA3, CERK, P3H2, TOP2B, XYLT2, DBF4, DNM1L, FZD4, EXD2, SLC35G2, ARHGEF4, DPYSL2, FCGR3A, CD2, TBL1X, TLR7, SATB1, SP2, SPATA33, SPAG9, TTLL4, BLTP3A,
SEPTIN4, KLHL32, CTNNB1, LONRF1, CDC6, CD109, KIAA0930, ZC3H6, DDX42, APLP2, PFKFB2, KIR2DL1, TM6SF1, OR1L4, CDC42BPA, RETREG3, DMXL1, DNAAF19, EREG, MEIOB, IQGAP2, ATP6V0A1, MND1, MSMB, TLR2,
CBFB, EDEM3, TNKS2, HECTD4, NAT2, SPATA22, WAC, PACSIN1, FGF13, MAP3K3, DSN1, TMEM9, BZW1, SH2D2A, CTCF, HERPUD2, MLXIP, DDIT4L, TNFSF4, FOXB2, CYP27A1, MME, CCDC171, CSDE1, ZNF598,
SPACA5B, MCM2, ARHGAP15, FOXK2, CNRIP1, RBM6, PLIN4, TMEM164, FMO5, ZNF518A, PMFBP1, ACACB, USP35, DPY19L3, SLC35G5, NR1H3, ADCY10, LRRC42, MYD88, HIGD1B, RANGAP1, CREG2, UBE4B, MYO6, CNN1,
OSBPL2, UACA, GSTA1, KIDINS220, HIPK3, RPL3L, NOC3L, TMCC1, TLK2, RGS3, SORBS1, TRAF3IP2, RAF1, SLC11A2, BBS9, MBNL1, CCN4, RGS20, NRIP3, C6, HEATR3, SLC22A16, R3HDM2, CD34, TMEM138,
PPP1CB, FRRS1, TMEM37, SLC9A7, PEX11A, RFX2, LAMA3, AK3, PPP2R1B, SNX18, PIKFYVE, CCDC77, CKAP2, ANKRD53, MSTO1, OR4K15, CDK11B, IQCN, UBXN11, DSCC1, MYOF, TNRC6B, TDO2, ZNF385A, P4HA1,
THUMPD1, MOB3A

Gene list: PMC4726337-srep19705-s6.xls-down M IL-4 Vs M --Unnamed 6
Study: PMC4726337
